GOBP_REGULATION_OF_INTRACELLULAR_ESTROGEN_RECEPTOR_SIGNALING_PATHWAY
Homo sapiens, MSigDB 2026.2.Hs, GO biological process

regulation of intracellular estrogen receptor signaling pathway

Exact source: GO:0033146

Members (31):
- BRCA1 (BRCA1 DNA repair associated)
- CARM1 (coactivator associated arginine methyltransferase 1)
- CDK12 (cyclin dependent kinase 12)
- CNOT1 (CCR4-NOT transcription complex subunit 1)
- CNOT2 (CCR4-NOT transcription complex subunit 2)
- CNOT9 (CCR4-NOT transcription complex subunit 9)
- DDRGK1 (DDRGK domain containing 1)
- DNAAF4 (dynein axonemal assembly factor 4)
- FOXA1 (forkhead box A1)
- HDAC1 (histone deacetylase 1)
- HDAC2 (histone deacetylase 2)
- HDAC6 (histone deacetylase 6)
- ISL1 (ISL LIM homeobox 1)
- KANK2 (KN motif and ankyrin repeat domains 2)
- KMT2D (lysine methyltransferase 2D)
- LATS1 (large tumor suppressor kinase 1)
- LBH (LBH regulator of Wnt signaling pathway)
- PAGR1 (PAXIP1 associated glutamate rich protein 1)
- PAK1 (p21 (RAC1) activated kinase 1)
- PARP1 (poly(ADP-ribose) polymerase 1)
- SRARP (steroid receptor associated and regulated protein)
- STRN3 (striatin 3)
- TP63 (tumor protein p63)
- UBA5 (ubiquitin like modifier activating enzyme 5)
- UFL1 (UFM1 specific ligase 1)
- UFM1 (ubiquitin fold modifier 1)
- UFSP2 (UFM1 specific peptidase 2)
- VPS11 (VPS11 core subunit of CORVET and HOPS complexes)
- VPS18 (VPS18 core subunit of CORVET and HOPS complexes)
- WBP2 (WW domain binding protein 2)
- ZNF366 (zinc finger protein 366)
